Organism: Bos taurus
Source: Gene Ontology annotations
Aspect: cellular component
Evidence codes: IEA electronic annotation

Genes annotated directly (1):
- MYH11: part of, IEA

GO term: muscle myosin complex
A filament of myosin found in a muscle cell of any type.
Identifier: GO:0005859
Parent terms: is a myosin II complex; part of contractile muscle fiber
